microRNA set: noradrenergic neuron differentiation (GO:0003357)
Species: Homo sapiens
Database: miEAA, GO Annotations indirect mature

microRNAs (241):
hsa-miR-136-3p hsa-miR-93-5p hsa-miR-138-5p hsa-miR-338-3p hsa-miR-618 hsa-miR-31-5p hsa-miR-3622b-5p hsa-miR-4795-5p hsa-miR-3616-5p hsa-miR-550b-2-5p hsa-miR-548h-3p hsa-miR-4659b-5p hsa-miR-6893-5p hsa-miR-6740-5p hsa-miR-7114-3p hsa-miR-548az-3p hsa-miR-519b-3p hsa-miR-130a-3p hsa-miR-4723-5p hsa-miR-5190 hsa-miR-92b-3p hsa-miR-1279 hsa-miR-299-5p hsa-miR-576-3p hsa-miR-212-3p
hsa-miR-185-3p hsa-miR-145-5p hsa-miR-301a-3p hsa-miR-939-5p hsa-miR-3689d hsa-miR-3134 hsa-miR-548aq-3p hsa-miR-6779-3p hsa-miR-548f-3p hsa-miR-7847-3p hsa-miR-3662 hsa-miR-19a-3p hsa-miR-6889-5p hsa-miR-555 hsa-miR-548d-3p hsa-miR-4716-3p hsa-miR-4279 hsa-miR-548aw hsa-miR-548x-3p hsa-miR-489-3p hsa-miR-6789-5p hsa-miR-4701-5p hsa-miR-139-3p hsa-miR-7154-3p hsa-miR-1468-3p
hsa-miR-211-5p hsa-miR-1271-3p hsa-miR-6894-5p hsa-miR-7854-3p hsa-miR-3065-5p hsa-miR-4272 hsa-miR-6777-5p hsa-miR-6853-5p hsa-miR-765 hsa-miR-519a-3p hsa-miR-548az-5p hsa-miR-548c-3p hsa-miR-3158-5p hsa-miR-106b-5p hsa-miR-4295 hsa-miR-3678-3p hsa-miR-1292-5p hsa-miR-376a-5p hsa-miR-20b-5p hsa-miR-4656 hsa-miR-320e hsa-miR-4763-3p hsa-miR-1-3p hsa-miR-5582-3p hsa-miR-7111-5p
hsa-miR-204-5p hsa-miR-4470 hsa-miR-6886-3p hsa-miR-548f-5p hsa-miR-181b-5p hsa-miR-4802-3p hsa-miR-6808-5p hsa-miR-6754-5p hsa-miR-3613-3p hsa-miR-2392 hsa-miR-128-3p hsa-miR-181a-5p hsa-miR-129-5p hsa-miR-133a-3p hsa-miR-548t-5p hsa-miR-1249-5p hsa-miR-548e-3p hsa-miR-4790-5p hsa-miR-6082 hsa-miR-4531 hsa-miR-3658 hsa-miR-7109-3p hsa-miR-4528 hsa-miR-1251-5p hsa-miR-5698
hsa-miR-4270 hsa-miR-30c-5p hsa-miR-548s hsa-miR-4468 hsa-miR-95-5p hsa-miR-19b-3p hsa-miR-519d-3p hsa-miR-4475 hsa-miR-543 hsa-miR-548bb-3p hsa-miR-4776-3p hsa-miR-3529-3p hsa-miR-6851-5p hsa-miR-92a-3p hsa-miR-30b-5p hsa-miR-203a-5p hsa-miR-1343-5p hsa-miR-363-3p hsa-miR-7973 hsa-miR-129-2-3p hsa-miR-5684 hsa-miR-588 hsa-miR-4799-3p hsa-miR-4659a-5p hsa-miR-548ah-3p
hsa-miR-548am-3p hsa-miR-4443 hsa-miR-6797-5p hsa-miR-369-3p hsa-miR-1252-5p hsa-miR-4435 hsa-miR-548x-5p hsa-miR-4698 hsa-miR-2681-5p hsa-miR-30a-5p hsa-miR-4276 hsa-miR-8061 hsa-miR-548a-3p hsa-miR-548g-5p hsa-miR-4687-5p hsa-miR-6885-3p hsa-miR-4262 hsa-miR-221-3p hsa-miR-6782-5p hsa-miR-21-3p hsa-miR-17-5p hsa-miR-367-3p hsa-miR-548aj-3p hsa-miR-7844-5p hsa-miR-106a-5p
hsa-miR-548ar-3p hsa-miR-1180-5p hsa-miR-6870-5p hsa-miR-6794-5p hsa-miR-301b-3p hsa-miR-339-5p hsa-miR-151a-5p hsa-miR-4307 hsa-miR-602 hsa-miR-3187-3p hsa-miR-6749-3p hsa-miR-30d-5p hsa-miR-432-3p hsa-miR-548j-3p hsa-miR-1253 hsa-miR-548ae-3p hsa-miR-7159-5p hsa-miR-6515-5p hsa-miR-548at-5p hsa-miR-335-5p hsa-miR-539-5p hsa-miR-4720-5p hsa-miR-454-3p hsa-miR-1287-3p hsa-miR-1207-5p
hsa-miR-148b-3p hsa-miR-561-3p hsa-miR-4315 hsa-miR-122b-3p hsa-miR-140-5p hsa-miR-548aj-5p hsa-miR-5590-5p hsa-miR-197-3p hsa-miR-6743-5p hsa-miR-122-5p hsa-miR-526b-3p hsa-miR-5588-5p hsa-miR-7850-5p hsa-miR-6884-3p hsa-miR-6756-3p hsa-miR-181c-5p hsa-miR-3618 hsa-miR-455-5p hsa-miR-4428 hsa-miR-2467-3p hsa-miR-4278 hsa-miR-4434 hsa-miR-6824-5p hsa-miR-3936 hsa-miR-4516
hsa-miR-9-3p hsa-miR-7845-5p hsa-miR-548z hsa-miR-132-3p hsa-miR-6081 hsa-miR-1267 hsa-miR-129-1-3p hsa-miR-483-5p hsa-miR-3175 hsa-miR-130b-3p hsa-miR-3127-3p hsa-miR-5571-5p hsa-miR-766-5p hsa-miR-573 hsa-miR-505-3p hsa-miR-940 hsa-miR-4441 hsa-miR-4688 hsa-miR-1252-3p hsa-miR-6813-5p hsa-miR-5703 hsa-miR-4760-5p hsa-miR-1193 hsa-miR-3163 hsa-miR-181d-5p
hsa-miR-25-3p hsa-miR-519c-3p hsa-miR-30e-5p hsa-miR-6832-3p hsa-miR-6882-5p hsa-miR-98-5p hsa-miR-548ac hsa-miR-6085 hsa-miR-191-5p hsa-miR-340-5p hsa-miR-20a-5p hsa-miR-550a-5p hsa-miR-32-5p hsa-miR-550a-3-5p hsa-miR-596 hsa-miR-3666
